exercise-induced bronchoconstriction
Xenopus tropicalis, Alliance of Genome Resources disease annotations

An intrinsic asthma that is characterized by narrowing of the airways during or shortly after exercise.

Identifier: DOID:0080821
Synonyms: Exercise-Induced Asthma; exercise-induced asthmas; Exercise Induced Bronchospasm; exercise-induced bronchospasms
Parent terms: is a intrinsic asthma
Evidence codes: IEA electronic annotation

Associated genes (5):
- ltc4s (leukotriene C4 synthase, gene 1): implicated via orthology, IEA based on LTC4S (Hsa)
- alox5 (arachidonate 5-lipoxygenase): implicated via orthology, IEA based on ALOX5 (Hsa)
- ccl5 (chemokine (C-C motif) ligand 5): marker via orthology, IEA based on CCL5 (Hsa)
- ltc4s.2 (leukotriene C4 synthase, gene 2): implicated via orthology, IEA based on LTC4S (Hsa)
- tacr1 (tachykinin receptor 1): implicated via orthology, IEA based on TACR1 (Hsa)
